Organism: Homo sapiens
Source: Enrichr library PheWeb 2019
Set type: genes mapped to variants associated with a trait
Resource: http://pheweb.sph.umich.edu/

Genes (21):
- MAML2 (mastermind like transcriptional coactivator 2)
- NCAM1 (neural cell adhesion molecule 1)
- AOAH (acyloxyacyl hydrolase)
- ESRRG (estrogen related receptor gamma)
- CLSTN2 (calsyntenin 2)
- BEND7 (BEN domain containing 7)
- LRRC7 (leucine rich repeat containing 7)
- RP11-89N17.1
- ZNF706 (zinc finger protein 706)
- GOLIM4 (golgi integral membrane protein 4)
- AL117190.3
- CLTA (clathrin light chain A)
- THSD7A (thrombospondin type 1 domain containing 7A)
- NXPH1 (neurexophilin 1)
- RGMB (repulsive guidance molecule BMP co-receptor b)
- MYT1L (myelin transcription factor 1 like)
- CTC-349C3.1
- GRM7 (glutamate metabotropic receptor 7)
- FABP6 (fatty acid binding protein 6)
- NR1H4 (nuclear receptor subfamily 1 group H member 4)
- SALL1 (spalt like transcription factor 1)

Gene set: Testicular dysfunction
